Insulin IGF pathway-mitogen activated protein kinase kinase MAP kinase cascade
Rattus norvegicus, PANTHER Pathway, Enrichment Map gene sets

Identifier: P00032
Note: members projected from human orthologs

Genes (24):
Igf2 Insr Rps6ka2 Map2k3 Mapk1 Elk1 Insrr Rasa1 Igf1r Ins2 Rps6ka6 Irs1 Rps6ka3 Irs2 Igf1 Rps6ka1 Map2k1 Sos1 Mapk3 Fos Igf2r Rps6ka5 Map2k2 Raf1
